Organism: Xenopus tropicalis
Source: Alliance of Genome Resources disease annotations
Evidence codes: IEA electronic annotation

Associated genes (17):
- bcl2l1 (BCL2 like 1): implicated via orthology, IEA based on BCL2L1 (Hsa)
- eng (endoglin): marker via orthology, IEA based on ENG (Hsa)
- etv6 (ETS variant transcription factor 6): implicated via orthology, IEA based on ETV6 (Hsa)
- fcgr1 (Fc receptor, IgG, high affinity I): implicated via orthology, IEA based on FCGR2A (Hsa), FCGR2B (Hsa)
- fcrla (high affinity immunoglobulin gamma Fc receptor I): implicated via orthology, IEA based on FCGR2A (Hsa), FCGR2B (Hsa)
- fcrlb (Fc receptor like B): implicated via orthology, IEA based on FCGR2A (Hsa), FCGR2B (Hsa)
- gsr (glutathione reductase): marker via orthology, IEA based on GSR (Hsa)
- gstm1 (glutathione S-transferase mu 1): implicated via orthology, IEA based on GSTM1 (Hsa)
- gstt1 (glutathione S-transferase theta 1): implicated via orthology, IEA based on GSTT1 (Hsa)
- LOC100490385 (glutathione S-transferase P 1): implicated via orthology, IEA based on GSTP1 (Hsa)
- LOC100494132 (Fc receptor-like protein 6): implicated via orthology, IEA based on FCGR2A (Hsa), FCGR2B (Hsa)
- LOC100494460 (Fc receptor-like protein 2): implicated via orthology, IEA based on FCGR2A (Hsa), FCGR2B (Hsa)
- LOC101730710 (glutathione S-transferase P 1): implicated via orthology, IEA based on GSTP1 (Hsa)
- LOC116406858 (high affinity immunoglobulin gamma Fc receptor I-like): implicated via orthology, IEA based on FCGR2A (Hsa), FCGR2B (Hsa), FCGR3A (Hsa)
- LOC116406860 (Fc receptor-like protein 3): implicated via orthology, IEA based on FCGR2A (Hsa), FCGR2B (Hsa), FCGR3A (Hsa)
- tal1: implicated via orthology, IEA based on Tal1 (Mmu)
- XB5960289 (provisional ortholog of Fc receptor like 4): implicated via orthology, IEA based on FCGR2A (Hsa), FCGR2B (Hsa)

Further genes annotated to more specific terms (240):
abcc2, abcg2, abl1, abo, abo.2, abo.4, aicda, ak3, akr1c2, akr1c3, akr1c4, apoe, azgp1 (provisional), bax, bcl11a, bcl2, bcr, brd2, btk, card11, cast, cbl, ccdc50, ccnd1, cd274,
cd40, cd40lg, cd68, cd79b, cd80, cd86, cdkn2b, cfb, cntn2, crebbp, csf3, ctcf, ctla4, cxcr4, cyba, cyp1a1, cyp2a6.10, cyp2a6.2, cyp2a6.4, cyp2a6.5, cyp2a6.6, cyp2a6.7, cyp2a6.8, cyp2a6.9, cyp3a4,
cyp3a4.2, cyp3a5, dbp, dhfr, dkc1, dmbt1l, dnmt3a, dntt, dot1l, dpyd, ephx1, ercc1, ercc2, ezh2, f13a1, f3, fas, fga, flt3, foxp3, gfi1b, gh2, gnb1, gpi, gpx1,
h1-3, h1-5, h1-6, hdac1, hdac2, hdac4, hk1, hlf, hmga2, ifng, ikzf1, il10, il1b, il6, irf4, itpa, jak1, jak3, kdm2b, kdm3b, kdm6a, kmt2a, kras, lmo2, LOC100485239,
LOC100487054, LOC100487846, LOC100488698, LOC100490728, LOC100491571, LOC100491742, LOC100491908, LOC100492907, LOC100493093, LOC100494106, LOC100494522, LOC100494743, LOC100494903, LOC100495359, LOC100495494, LOC100495518, LOC100495663, LOC100495870, LOC100496496, LOC100496657, LOC100496974, LOC100497289, LOC100497748, LOC100497764, LOC100498235,
LOC100498492, LOC101730473, LOC101730703, LOC101730806, LOC101730903, LOC101730918, LOC101731511, LOC101731527, LOC101732157, LOC101732699, LOC101733009, LOC101733893, LOC101734349, LOC101734628, LOC101734776, LOC101734865, LOC101734931, LOC101735136, LOC105946059, LOC105946938, LOC108645423, LOC108646285, LOC116406435, LOC116406760, LOC116407570,
LOC116407572, LOC116407573, LOC116407574, LOC116407575, LOC116409681, LOC116409809, LOC116410450, LOC116411628, LOC734139, lyl1, meis1, meis2, meis3, mhc1-uaa, mhc1-uba1.2, mhc1-uba12, mhc1-uba13, mhc1-uba13.2, mhc1-uba13.3, mhc1-uba13.4, mhc1-uba14, mhc1-uba15, mhc1-uba16, mhc1-uba16.2, mhc1-uba16.3,
mhc1-uba2.2, mhc1-uba4, mhc1-uba5, mhc1-uba6, mhc1-uba7.2, mhc1-uba7.3, mhc1-uba7.4, mhc1-uba7.5, mhc1-uba7.6, mhc1-uca, mhc1-uda, mhc2-daa, mhc2-dab, mr1l, ms4a1, mthfr, mtr, mtrr, myb, myc, nbn, nos3, notch1, notch3, nqo1,
nras, nup214, nup98, pax5, pdgfra, pecam1, phf6, pknox1, pknox2, pon2, pten, ptpn22, ror1, rpl10, rpl11, rpl5, snrpe, stat3, stat3.2, stat5b, tcn2, tef, tert, tes, thbd,
tlx1, tm9sf2, tnf, tnfrsf10b, tnfsf13, tp53, tpmt, ttc12, tyms, XB22062350, XB5769266, XB5895996, XB5900552, xrcc1, zeb2

Disease: lymphoid leukemia
A leukemia that has material basis in a B-cell or T-cell lineage involving primarily the bone marrow and the peripheral blood.
Identifier: DOID:1037
Synonyms: lymphoblastic leukaemia; lymphocytic leukaemia; lymphocytic leukemia; lymphocytic leukemias; lymphoid leukemias
Parent terms: is a lymphoma; is a leukemia
Child terms with annotated genes: aggressive NK-cell leukemia (2); prolymphocytic leukemia (1); chronic lymphocytic leukemia (14); acute leukemia (245)
